Organism: Candida dubliniensis CD36
Source: Gene Ontology annotations
Aspect: molecular function
Evidence codes: IEA electronic annotation

Genes annotated directly (1):
- BAT21 (branched-chain-amino-acid transaminase): enables, IEA

GO term: L-valine:2-oxoglutarate transaminase activity
Catalysis of the reaction: L-valine + 2-oxoglutarate = 3-methyl-2-oxobutanoate + L-glutamate.
Identifier: GO:0052655
Synonyms: L-valine aminotransferase activity; L-valine-2-oxoglutarate transaminase activity
Parent terms: is a branched-chain-amino-acid:2-oxoglutarate transaminase activity
